PFOCR Pathway Figure Associations 2024
Organism: Homo sapiens
Source: Harmonizome
Sets of genes/proteins extracted from pathway figures in research publications using optical character recognition, updated for 2024

## PMC10453526__F2
Nodes and tracks of the cholinergic anti-inflammatory pathway (Pathway Figure Optical Character Recognition, )
Genes: IL18, STAT3, TNF

## PMC2013861__F4
Signalling pathways activated by the RXFPs (Pathway Figure Optical Character Recognition, )
Genes: EGFR, RXFP1, RXFP2, RXFP3, RXFP4, SRC

## PMC2661962__F1
Where Do MAIT Cells Fit in the Family of Unconventional T Cells? (Pathway Figure Optical Character Recognition, )
Genes: CD1D, CD27, CD4, MR1, ZBTB16

## PMC11076696__F2
GLP-1RAs in protecting endothelial cell function (Pathway Figure Optical Character Recognition, )
Genes: ICAM1, TNF, VCAM1

## PMC10814159__F5
Activation of the Hh/GLI signaling pathway (Pathway Figure Optical Character Recognition, )
Genes: BCL2, CCND1, GSK3B, SMO, SUFU

## PMC10149902__F12
Endothelial METRNL determines circulating METRNL level and maintains endothelial function against atherosclerosis (Pathway Figure Optical Character Recognition, )
Genes: APOE, METRNL

## PMC2613125__F6
Interleukin-6 and Neural Stem Cells: More Than Gliogenesis. (Pathway Figure Optical Character Recognition, )
Genes: BDNF, CNTF, EGF, NGF

## PMC3103347__F7
Schematic diagram for the SCGB3A2-induced inhibition of the TGFB signaling pathway (Pathway Figure Optical Character Recognition, )
Genes: IFNG, SCGB3A2, SMAD2, SMAD7, STAT1

## PMC2831232__F2
NKT cells in immune-mediated pregnancy loss (Pathway Figure Optical Character Recognition, )
Genes: APC, CD1D, CD40, TLR4, TLR9

## PMC1560089__F7
Proposed LITAF signaling pathway (Pathway Figure Optical Character Recognition, )
Genes: LITAF, MYD88, TLR2, TLR4

## PMC11204038__F1
Schematic diagram showing the NAD+ metabolic pathway (Pathway Figure Optical Character Recognition, )
Genes: CYP2E1, NAMPT, NMRK1, NMRK2, NNMT, SIRT1

## PMC10296705__F2
Biosynthesis pathways of isoprenoids and the biosensors that are responsive to isoprenoids and their precursors (Pathway Figure Optical Character Recognition, )
Genes: C5, KLHL27, TUB

## PMC11208122__F12
Scutellarin alleviates microglia‐mediated neuroinflammation and apoptosis after ischemic stroke through the PI3K/AKT/GSK3B signaling pathway (Pathway Figure Optical Character Recognition, )
Genes: BAX, CD19, JAK1, PDK1

## PMC2859933__F9
Evidence for Alteration of Gene Regulatory Networks through MicroRNAs of the HIV-Infected Brain: Novel Analysis of Retrospective Cases (Pathway Figure Optical Character Recognition, )
Genes: CA1, CSF2RA, DES, ENSA, FOXP2

## PMC10815547__F8
Scheme of the ginsenoside biosynthetic pathway in ginseng according to Li et al (Pathway Figure Optical Character Recognition, )
Genes: F11, GRB2, MVK, MVP, NOTO, SST

## PMC10242330__F2
Autophagy: A challengeable paradox in cancer treatment (Pathway Figure Optical Character Recognition, )
Genes: AMBRA1, ATG14, BCL2, RHEB, TSC1, TSC2

## PMC10377024__F5
Landscape of Genetic Mutations in Appendiceal Cancers (Pathway Figure Optical Character Recognition, )
Genes: ATM, ATR, CDKN1A, TGFBR1, TGFBR2, TP53

## PMC10522371__F7
KIF18A improves migration and invasion of colorectal cancer (CRC) cells through inhibiting PTEN signaling (Pathway Figure Optical Character Recognition, )
Genes: KIF18A, MMP2, MMP9, PTEN

## PMC10136030__F3
TERT is involved in major signaling pathways and participates in regulation of gene expression (Pathway Figure Optical Character Recognition, )
Genes: BAD, BAX, TERT, XIAP

## PMC128142__F1
Proposed biosynthetic pathway of GPI in the ER of P (Pathway Figure Optical Character Recognition, )
Genes: GIP, GP2, PIGA, PIGB, PIGM

## PMC10304248__F2
Mycobacterium tuberculosis and apoptosis modulation (Pathway Figure Optical Character Recognition, )
Genes: BAX, BID, FADD, TNF, TRADD, XIAP

## PMC1448211__F7
Real time pathway analysis of cell-cycle related genes mediated via TS overexpression in HCT-C18 (TS+) cells using actual gene expression data (Pathway Figure Optical Character Recognition, )
Genes: APP, ATR, COPE

## PMC2446520__F1
The GNB/LNB pathway and related enzymes (Pathway Figure Optical Character Recognition, )
Genes: ENG, GAL, GALE, GALT, GLE1

## PMC2796113__F2
Models of Merlin-dependent membrane receptor distribution in flies and mammalian cells (Pathway Figure Optical Character Recognition, )
Genes: EGF, EGFR, NF2, NHERF1

## PMC2695822__F9
Display of genes with high expression in IVF embryos (Pathway Figure Optical Character Recognition, )
Genes: ELL, NGDN, PRNP, TP53

## PMC10965438__F13
Nanomaterials modulating TAMs polarization for the treatment of pancreatic cancer (Pathway Figure Optical Character Recognition, )
Genes: BCL2, CD163, CTSB, NPS, TLR4

## PMC2646278__F5
Pathways of global genome nuclear excision repair (GG-NER) and transcription-coupled nuclear excision repair (TC-NER) (Pathway Figure Optical Character Recognition, )
Genes: CCNH, CDK7, CETN2, RBX1, XPA, XPC

## PMC10036653__F8
ER stress induces upregulation of transcription factor Tbx20 and downstream Bmp2 signaling to promote cardiomyocyte survival (Pathway Figure Optical Character Recognition, )
Genes: ATF6, BMP2, TBX20

## PMC2940266__F2
Phosphatase and Tensin Homologue deleted on Chromosome 10: Extending its PTENtacles (Pathway Figure Optical Character Recognition, )
Genes: APC, BAD, CTNNB1, GSK3B, MDM2, PTEN

## PMC2529154__F4
Four components to yield MDP chromophore (Pathway Figure Optical Character Recognition, )
Genes: C2, C3, C5, C6, C7, NDP

